11906190-Table2b-2
Homo sapiens, Harmonizome dataset GeneSigDB Published Gene Signatures

Study: PMID:11906190
Link: http://genesigdb.org/genesigdb/signaturedetail.jsp?signatureId=11906190-Table2b-2
Set type: PubMedID
Association: gene-PubMedID associations by PubMedID of publication reporting gene signature
Measurement: association by data aggregation

Genes (53):
- ACTR3 (actin related protein 3)
- AIFM2 (AIF family member 2, ferroptosis suppressor)
- AP2B1 (adaptor related protein complex 2 subunit beta 1)
- ASRGL1 (asparaginase and isoaspartyl peptidase 1)
- ATL2 (atlastin GTPase 2)
- C15orf62 (chromosome 15 open reading frame 62)
- CACNG1 (calcium voltage-gated channel auxiliary subunit gamma 1)
- CLDN17 (claudin 17)
- CSNK2A1 (casein kinase 2 alpha 1)
- CSNK2A2 (casein kinase 2 alpha 2)
- DDX18 (DEAD-box helicase 18)
- DLST (dihydrolipoamide S-succinyltransferase)
- EGR4 (early growth response 4)
- ETNK1 (ethanolamine kinase 1)
- FAIM (Fas apoptotic inhibitory molecule)
- FLT1 (fms related receptor tyrosine kinase 1)
- FOXO3 (forkhead box O3)
- FRAS1 (Fraser extracellular matrix complex subunit 1)
- GTF2I (general transcription factor IIi)
- IARS1 (isoleucyl-tRNA synthetase 1)
- INTS7 (integrator complex subunit 7)
- KCNMB4 (potassium calcium-activated channel subfamily M regulatory beta subunit 4)
- KIF20B (kinesin family member 20B)
- LCOR (ligand dependent nuclear receptor corepressor)
- MAP3K9 (mitogen-activated protein kinase kinase kinase 9)
- MDH1B (malate dehydrogenase 1B)
- MYC (MYC proto-oncogene, bHLH transcription factor)
- NPEPPS (aminopeptidase puromycin sensitive)
- NPR1 (natriuretic peptide receptor 1)
- PCSK1 (proprotein convertase subtilisin/kexin type 1)
- PFKFB3 (6-phosphofructo-2-kinase/fructose-2,6-biphosphatase 3)
- PICALM (phosphatidylinositol binding clathrin assembly protein)
- PIK3C2A (phosphatidylinositol-4-phosphate 3-kinase catalytic subunit type 2 alpha)
- PPP1R12A (protein phosphatase 1 regulatory subunit 12A)
- PPP1R2 (protein phosphatase 1 regulatory inhibitor subunit 2)
- PRH2 (proline rich protein HaeIII subfamily 2)
- PSMC6 (proteasome 26S subunit, ATPase 6)
- PTAR1 (protein prenyltransferase alpha subunit repeat containing 1)
- RALB (RAS like proto-oncogene B)
- SACK1D (scaffolding CK1 anchoring protein D)
- SHLD1 (shieldin complex subunit 1)
- SKIC3 (SKI3 subunit of superkiller complex)
- SLC16A1 (solute carrier family 16 member 1)
- SMC4 (structural maintenance of chromosomes 4)
- STAT3 (signal transducer and activator of transcription 3)
- SUMO1 (small ubiquitin like modifier 1)
- TAF6 (TATA-box binding protein associated factor 6)
- TOB1 (transducer of ERBB2, 1)
- TUBB6 (tubulin beta 6 class V)
- TXNRD1 (thioredoxin reductase 1)
- VCL (vinculin)
- WARS1 (tryptophanyl-tRNA synthetase 1)
- WIPF2 (WAS/WASL interacting protein family member 2)
